Organism: Homo sapiens
Source: DISEASES (Jensen lab), knowledge channel; confidence from 1 to 5

Genes annotated directly: confidence 4, UniProtKB-KW (11):
- CD46 (CD46 molecule)
- CFH (complement factor H)
- CFB (complement factor B)
- CFHR1 (complement factor H related 1)
- CFHR3 (complement factor H related 3)
- C1GALT1C1 (C1GALT1 specific chaperone 1)
- C3 (complement C3)
- DGKE (diacylglycerol kinase epsilon)
- CFHR5 (complement factor H related 5)
- THBD (thrombomodulin)
- CFI (complement factor I)

Term: ICD10:D59
